Organism: Homo sapiens
Source: Harmonizome dataset TargetScan Predicted Conserved microRNA Targets
Set type: microRNA
Association: target gene-microRNA associations predicted using conserved miRNA seed sequences
Measurement: association by computational motif search

Genes (207):
PTGR3, SLC33A1, CCDC71L, CDC73, PROK2, SOAT1, SAMD12, ERP44, ELAVL1, NAA16, CPEB2, HNRNPA3, USF3, LCP1, ZFHX4, OXR1, MAN1C1, ABHD17C, UBE2N, CAMK4, STK33, PHF20L1, SYTL4, NT5C2, SH2D1A,
ARPP21, EIF1AX, TSC22D2, ADD1, RET, GNB4, KLHL29, ZNF281, LRRTM4, NTN1, MRPL2, ATF7, JAKMIP3, SH3BGRL2, KREMEN1, EYA3, AHNAK, MEX3B, HINT3, DPY19L1, ZFP91, CTNNB1, SYPL1, ANKFY1, ZNF146,
CDK14, KTN1, MTPN, RAPH1, LUZP6, RFX1, IFT70A, SYNCRIP, MLF1, CASK, MRPS25, SHTN1, USP14, TFAP2B, FBXO28, ZNF449, KANSL2, CTCF, TET3, VTI1A, COL5A2, FBN1, PPP3R1, LRP4, TCAF1,
ZC3H12B, ZBTB18, GRM8, FGF9, CDK17, ATXN1L, TET1, RIDA, FAXC, ATAD2B, EIF4G2, PAG1, ABCA1, KANSL1, ARHGAP44, PDK1, TMEM135, YTHDF3, RORA, CMIP, SEMA3D, PDE10A, UBAP2L, PFDN4, FLRT3,
MXD1, PALM2AKAP2, EEF1A1, PARVA, EXD1, ASTN1, UQCC1, MIA2, FAM107B, ABCC9, GNAO1, GDF6, FURIN, RCOR1, C8orf88, CPSF7, ZFYVE28, HOXC10, OSBPL6, VPS37C, FCHSD1, RABL3, HIPK1, MAN1A2, HTRA2,
TMEM33, DCP1A, SORCS1, SPTSSA, PPP2R1A, SPAG9, HMGB1, RFX7, U2SURP, NFIX, BACH2, FZD10, UBE2K, FOXN2, PGRMC2, PEX2, SP8, AZI2, ATP6V1C2, SLC44A1, TP53INP1, ELAVL3, SESTD1, IPO7, FGF14,
AQP9, PPP2R2A, KPNA4, JARID2, SCAI, SLC7A3, CPD, CALN1, PRTG, NTSR1, TCF4, FAM204A, NFYA, DIP2A, HIF1AN, STIM2, LMNB2, SRSF1, KCMF1, ATP10D, ZNF24, E2F1, TCEANC2, CXADR, TTC33,
CLASP2, CCND1, NMNAT1, RASSF3, UBE2H, MON2, RPGRIP1L, FOXN3, SPRY3, TENT4B, ZFAND5, C3orf70, KIF1C, RIMKLA, OPRK1, VAPB, NFIB, CLYBL, MACC1, RBM33, RHOQ, KLF12, RAB22A, TMEM242, TNRC6C,
LMO4, POU2F1, MTDH, ZMAT3, AAK1, ZNF516, GATAD2B

Set: hsa-miR-885-5p
Link: http://www.targetscan.org/cgi-bin/targetscan/vert_70/targetscan.cgi?mirg=hsa-miR-885-5p
